# 15120960-Table3

Organism: Homo sapiens
Source: Harmonizome dataset GeneSigDB Published Gene Signatures
Set type: PubMedID
Association: gene-PubMedID associations by PubMedID of publication reporting gene signature
Measurement: association by data aggregation

Genes (35):
ALDH18A1, ATF4, BAG3, BANF1, BATF3, CASP1, CD7, CDH15, DDR1, DNAJA1, EEF2, EIF1B, EIF4EBP1, GZMB, H2AC4, H2AX, HERPUD1, HMGB3, IARS1, IMP3, ISG15, JUND, MTHFD2, NAA38, NABP1,
ORC5, RPL10A, RPL3, SERPINB9, SLC1A4, SLC7A5, TMOD3, TOX4, TUBB2A, UBAP2L

Study: PMID:15120960
Link: http://genesigdb.org/genesigdb/signaturedetail.jsp?signatureId=15120960-Table3
